PLNR
Caenorhabditis elegans, WormBase anatomy annotations

Interneuron, associated with PLM

Identifier: WBbt:0004098
Parent terms: is a lumbar right ganglion neuron; is a PLN

Genes expressed here (31):
- ahr-1 (Aryl hydrocarbon receptor protein 1): WBPaper00013450
- cho-1 (High-affinity choline transporter 1): WBPaper00049020; WBPaper00060815
- daf-1 (Cell surface receptor daf-1): WBPaper00004282
- dop-1 (Dopamine receptor 1): WBPaper00006180
- egl-2 (Potassium voltage-gated channel protein eag): WBPaper00003771
- exc-7 (RRM domain-containing protein): WBPaper00058767
- exc-9 (Cysteine-rich protein 1): WBPaper00031650
- flp-14 (KHEYLRF-amide 4): WBPaper00050496
- flp-34 (FMRF-Like Peptide): WBPaper00059878
- flp-8 (FMRF-Like Peptide): uncertain, WBPaper00060815
- gcy-35 (Guanylate cyclase domain-containing protein;Soluble guanylate cyclase gcy-35): WBPaper00024211; WBPaper00024217; WBPaper00060815
- hecw-1 (E3 ubiquitin-protein ligase hecw-1): uncertain, WBPaper00044287
- inx-13 (Innexin): WBPaper00034741
- inx-7 (Innexin;Innexin-7): WBPaper00034741
- lad-2 (Ig-like domain-containing protein;Neuroglian): WBPaper00031430; WBPaper00060815
- lgc-38 (Gamma-aminobutyric acid receptor subunit beta): WBPaper00050266
- lin-41 (Protein lin-41): WBPaper00061922
- mec-1 (BPTI/Kunitz inhibitor domain-containing protein;CRE-MEC-1 protein;Papilin): WBPaper00024622
- nob-1 (Homeobox protein nob-1): WBPaper00060123; WBPaper00062521
- odr-2 (Homolog of Odr-2 (Two);Protein quiver;Protein sleepless): WBPaper00004498
- php-3 (Homeobox protein php-3): WBPaper00060123; WBPaper00062521
- ppk-3 (1-phosphatidylinositol-3-phosphate 5-kinase): WBPaper00030839
- srg-31 (Serpentine receptor class gamma-31): WBPaper00053510
- srm-1 (Serpentine Receptor, class M): WBPaper00053510
- syg-2 (Nephrin;Synaptogenesis protein syg-2): WBPaper00033047
- unc-17 (Vesicular acetylcholine transporter unc-17): WBPaper00049020
- unc-32 (V-type proton ATPase 116 kDa subunit a 1): WBPaper00004601
- unc-47 (Vesicular GABA transporter): WBPaper00050266
- unc-53 (Adapter protein unc-53;Calponin-homology (CH) domain-containing protein): WBPaper00005353
- unc-86 (Transcription factor unc-86): WBPaper00001357; WBPaper00060123; WBPaper00060815
- unc-9 (Innexin;Innexin unc-9): WBPaper00034741

Genes expressed here: WBPaper00060123 (14):
ceh-58 ceh-41 ceh-82 ceh-74 ceh-18 ceh-38 ceh-89 ceh-100 ceh-44 ceh-48 ceh-39 ceh-88 ceh-30 ceh-21

Genes expressed here: WBPaper00060815 (4):
acr-5, lim-4, ser-2, srx-113
